L-tyrosine transmembrane transporter activity
Xenopus tropicalis, Gene Ontology annotations

Enables the transfer of L-tyrosine from one side of a membrane to the other. L-tyrosine is 2-amino-3-(4-hydroxyphenyl)propanoic acid.

Identifier: GO:0005302
Synonyms: L-tyrosine permease activity
Parent terms: is a aromatic amino acid transmembrane transporter activity; is a L-amino acid transmembrane transporter activity
Aspect: molecular function
Evidence codes: IEA electronic annotation

Genes annotated directly (2):
- slc16a2 (solute carrier family 16, member 2 (thyroid hormone transporter)): enables, IEA
- slc16a10 (solute carrier family 16 member 10): enables, IEA
